ZNF692 (zinc finger protein 692)
Homo sapiens, ChEA3 tissue library, retina

Content: genes co-expressed with the factor in samples of this tissue

Co-expressed genes (300):
CLK2, PILRB, ANKZF1, MST1, CCNL2, ATXN7L2, AGER, DPH7, IP6K2, PABPN1, INTS3, AC093838.4, RRP7BP, ERCC3, PPOX, NXF1, SFSWAP, METTL17, NSUN5P1, GIGYF1, B4GALNT4, CDK3, ZACN, ABCD4, LMBR1L,
STRIP1, CDK5RAP3, SEMA6C, RBM5, LUC7L, AGAP4, FAM193B, ZNF202, RBM4B, AGAP6, PAN2, GDPD3, NAA40, CENPT, PCGF3, SLC26A10P, STAG3L5P, ODF2, CNIH2, MTERF2, JMJD7-PLA2G4B, PLA2G4B, RPL6, TTC31, ING4,
METTL3, ZNF767P, PHC1, MEX3A, ACBD6, CARMIL3, GTF2H4, ZBTB12, CZIB, WASH6P, NPR2, BCS1L, SYNGAP1, KDM1A, USP21, HNRNPA1L2, RAF1, MTERF4, ACTL6B, ZNF251, TP53I11, SBK1, NFRKB, WDR6, AHSA2P,
MARCKSL1, CPSF7, NNAT, ZSCAN9, SUPT20H, SMARCD1, MATCAP1, HARS2, EXOSC10, HCN3, SNX32, TMEM218, APBB3, ING5, ACIN1, TRIM67, SRSF7, PBX2, TMEM198B, ARHGEF19, ARHGAP33, RBM6, LDB1, NPRL2, ZNF384,
TCERG1, SNRNP70, DDX11, DDX39B, CREB3L4, CGN, RASA4, PARP2, TRIM45, FXYD6, SRSF5, RALGDS, GDPD2, ATAT1, ZNF3, UPF3A, ZNF691, H3P6, DXO, RPL11, MVB12B, ZNF300, CENPV, RP11-96L14.8, PNN,
RPS3A, PARP6, TUBB, PLPPR1, GBA1LP, OSGEP, RBM17, ARGLU1, GPHRB, C2orf68, MAPK15, CASP9, UHRF2, FAR2P2, PRPF3, PRR3, WDR27, SHF, STX18, FHIP1B, ME3, EEF1G, ARHGEF25, WDR19, RCOR2,
DNALI1, TRA2A, POGZ, NPIPA1, CELF3, EIF2B4, ADAM1A, EFNA3, WASH5P, PTPN5, SUPT7L, BUD13, NBPF12, USF1, LPAR2, MAML1, DMTF1, AIF1L, MKS1, TRO, CLUHP3, VARS2, PRRT2, CACNG4, TEX14BP,
RNF44, CYP4F25P, HES6, EGFL8, EIF2B1, BACH2, MARCHF8, KHDC4, AGPAT4, SLC35E2B, GTF2IP1, FOXN4, STAG3, CD27, TARDBP, DTX4, ABCC8, ZFTA, CDC16, MRPS25, CPAP, EZH2, IL18BP, RP11-574K11.31, CRIP3,
FANCG, RPL4, ADGRA3, CRMP1, STMN1, MIR1915HG, CSAD, ALX3, TUBA1A, ZNF311, GALT, POLB, COMMD3, AC138969.4, AC108448.2, RIMS3, HNRNPA1, CRYGFP, SETDB1, STMN4, MAT2A, NSUN5P2, AC068134.10, LRRN3, RPL5,
RBM8A, NAP1L4, DAPK1, RFC4, MSTO2P, NES, PRPF39, RSRC2, CELF1, DNAJB5, PSPC1, RPL22, CBX2, MACROH2A2, GOLGA8B, CPNE4, NCAN, CUX2, RPL7, ACAP3, RPAIN, TMCO6, PPWD1, SLC25A27, GRIP1,
WDR48, TEKT2, CATSPER4, RP4-635E18.9, NVL, FEZF2, CRACD, TTC14, ZNF195, NEK3, FUBP1, RPS24, CADM3, ANAPC4, CXCR4, SVBP, SHD, NECAB2, FAM238B, NSG2, FBN3, GFOD3P, SRSF3, VANGL2, FNBP4,
TMEM178A, CCDC34, NPPA, TAF11, PIK3C2B, ZSWIM5, ZNF248, CCDC188, FAR2P3, STK36, CELSR3, CERS5, PCDHB15, LYSMD1, HNRNPA0, NSUN6, PDE7A, THBS3, RGL2, CRABP2, ZNF740, MSH5-SAPCD1, SEMA6A, DYNLT1, GLYCTK
